protein tyrosine phosphatase activity
Xenopus tropicalis, Gene Ontology annotations

Catalysis of the reaction: protein tyrosine phosphate + H2O = protein tyrosine + phosphate.

Identifier: GO:0004725
Parent terms: is a phosphoprotein phosphatase activity
Child terms with annotated genes: non-membrane spanning protein tyrosine phosphatase activity (10); MAP kinase tyrosine phosphatase activity (7)
Aspect: molecular function
Evidence codes: IBA biological aspect of ancestor; IEA electronic annotation

Genes annotated directly: enables, IEA (41):
dusp1, dusp10, dusp10.2, dusp12, dusp13b, dusp13b.2, dusp13b.3, dusp19, dusp22, dusp26, dusp29, dusp3, dusp4, dusp5, dusp6, dusp7, dusp9, frmpd2, LOC100486059, LOC101734942, pgp, ptp4a3, ptpn1, ptpn11, ptpn11b,
ptpn2, ptpn23, ptpn6, ptprb, ptprd, ptprf, ptprh, ptprk, ptprm, ptprn, ptprn2, ptprq, ptprs, ptprt, ptpru, ubash3b

Genes annotated directly: enables, IEA; IBA (38):
- ptprr (protein tyrosine phosphatase receptor type R)
- ptpn4 (protein tyrosine phosphatase, non-receptor type 4 (megakaryocyte))
- ptpdc1 (protein tyrosine phosphatase domain containing 1)
- eya3 (EYA transcriptional coactivator and phosphatase 3)
- cdc25c (cell division cycle 25C)
- ptpn13 (protein tyrosine phosphatase non-receptor type 13)
- ptpro (protein tyrosine phosphatase, receptor type O)
- ptpn18 (protein tyrosine phosphatase, non-receptor type 18 (brain-derived))
- ptpn21 (protein tyrosine phosphatase non-receptor type 21)
- cdc25b (cell division cycle 25B)
- LOC101732395 (protein tyrosine phosphatase domain-containing protein 1-like)
- XB5832479 (provisional ortholog of cell division cycle 25C)
- ptpn9 (protein tyrosine phosphatase non-receptor type 9)
- LOC101732936 (receptor-type tyrosine-protein phosphatase alpha-like)
- ptprc (protein tyrosine phosphatase, receptor type C)
- dusp23 (dual specificity phosphatase 23)
- cdc25a (cell division cycle 25A)
- eya2 (EYA transcriptional coactivator and phosphatase 2)
- dusp22a (dual specificity protein phosphatase 22-A)
- pten (phosphatase and tensin homolog)
- ptprg (protein tyrosine phosphatase, receptor type G)
- eya1 (EYA transcriptional coactivator and phosphatase 1)
- eya4 (EYA transcriptional coactivator and phosphatase 4)
- ptprz1 (protein tyrosine phosphatase, receptor type Z1)
- ptpn14 (protein tyrosine phosphatase, non-receptor type 14)
- cdc14b (cell division cycle 14B)
- ptpn9l (protein tyrosine phosphatase non-receptor type 9-like)
- ptp4a2 (protein tyrosine phosphatase type IVA, member 2)
- ptpre (protein tyrosine phosphatase, receptor type E)
- acp1 (acid phosphatase 1)
- ptpra (protein tyrosine phosphatase, receptor type A)
- ptpn5 (protein tyrosine phosphatase non-receptor type 5)
- XB22169588 (receptor-type tyrosine-protein phosphatase V-like)
- ptp4a1 (protein tyrosine phosphatase 4A1)
- ptpn12 (protein tyrosine phosphatase non-receptor type 12)
- ptpn22 (protein tyrosine phosphatase non-receptor type 22)
- epm2a (epilepsy, progressive myoclonus type 2A, Lafora disease (laforin))
- ptpn3 (protein tyrosine phosphatase non-receptor type 3)

Genes annotated directly: enables, IBA (5):
- acp4 (acid phosphatase 4)
- cdc14a (cell division cycle 14A)
- dusp18 (dual specificity phosphatase 18)
- pald1 (phosphatase domain containing paladin 1)
- tns2 (tensin 2)

Further genes annotated to more specific terms (2):
- dusp16 (dual specificity phosphatase 16)
- dusp8 (dual specificity phosphatase 8)
